Organism: Gallus gallus
Source: Gene Ontology annotations
Aspect: molecular function
Evidence codes: IBA biological aspect of ancestor; IEA electronic annotation

Genes annotated directly (2):
- ERCC4 (ERCC excision repair 4, endonuclease catalytic subunit): contributes to, IBA; IEA
- ASTE1 (asteroid homolog 1): enables, IEA

GO term: 3' overhang single-stranded DNA endonuclease activity
Catalysis of the hydrolysis of ester linkages within 3' overhang single-stranded deoxyribonucleic acid by creating internal breaks.
Identifier: GO:1990599
Synonyms: 3' overhang single-stranded DNA endodeoxyribonuclease activity
Parent terms: is a single-stranded DNA endonuclease activity
